Transcription factor: BCL11B (BCL11 transcription factor B)
Species: Homo sapiens
Database: ChEA3 tissue library, liver
Content: genes co-expressed with the factor in samples of this tissue

Co-expressed genes (300):
CD8A, CD5, CCR5, LCP2, ZBP1, ARHGAP30, CXCR3, TRAC, HCLS1, GBP5, CD2, ADA2, LSP1, MAP4K1, IL12RB1, IL10RA, JAK3, AKNA, HLA-F, GIMAP1, CYTH4, PLCB2, RP11-1094M14.8, IL7R, CCDC88B,
XCR1, SLA, NLRC5, EVI2B, CCR2, RP11-686D22.10, PARVG, MEI1, IGHV3-48, TYROBP, IGKV1-5, SEPTIN1, IGHV4-34, GIMAP5, CD79A, MYO1F, CD27, CD48, TRBV6-1, THEMIS2, TMC8, IKZF3, PTPN6, ARHGAP45, ITGAL,
PLEK, FGD2, WIPF1, PIK3R5, HCG4P11, IGKV1D-39, FGD3, UBASH3A, CD37, TAP1, DEF6, CSF1R, CTSS, DOK2, IGKV4-1, IGKV1-27, RASAL3, APOBR, IGLV6-57, ITK, C1orf162, IGKV3-20, CORO1A, ARHGAP25, ABI3,
IGHV3-15, RASGRP2, TRAF3IP3, CCR1, ARHGEF1, CYTIP, NCF1C, SLAMF7, TRBC2, SNX20, LPXN, ACAP1, CXCL9, PIK3CD, PSMB9, HCST, KCNAB2, RCSD1, PLEKHO2, FGR, IGLV3-21, GIMAP4, GIMAP7, IGHV5-51, IGHV1-24,
VAV1, SH2D3C, IL16, LAX1, HLA-E, ZNF831, SEMA4D, IGHV1-69-2, TBC1D10C, CARMIL2, GIMAP6, LAPTM5, CD3E, GVINP1, HLA-DPB1, CD6, LIMD2, SAMHD1, TAGAP, GPR171, WAS, IGHM, IGHJ5, PSTPIP1, HLA-DOA,
CTLA4, IGKV2-24, ITGAM, BTN3A1, CCDC88C, C16orf54, STK10, IGKV3-15, ST8SIA4, CLEC2B, CLEC2D, TIGIT, GMIP, JCHAIN, IGLV2-11, HLA-DMB, C1QC, EMB, TRBC1, P2RY10, ARHGAP4, IGHV3-74, IRF8, ITGAX, SMAP2,
TRAV21, FGL2, BTN3A2, IGLC2, IGLL5, FYB1, CD300A, FCMR, HLA-DPA1, MYO1G, CYBB, TRAV8-2, FCER1G, IGLV1-51, PTPRCAP, IGLV2-8, POU2AF1, IGKV2-30, CORO7, IGLV3-1, GPSM3, TNFRSF1B, NLRC3, APOBEC3G, ITPKB,
SASH3, SIPA1, MOB3A, LINGO3, FNBP1, ABHD17A, TIFAB, ITGB2, TRAV26-1, PIM2, IGHV3-66, JAML, GPR174, SCML4, HLA-DRA, PTK2B, IGHV4-59, TRAJ1, TRAT1, IGHV1OR15-1, RP11-294C11.4, IGKV3-11, KLRC4, CASP1, RNF166,
SIRPG, IGLV2-14, IGHV3-23, RAC2, CD53, RGS19, PTPRC, TAPBP, MZB1, CCL3L3, SIGLEC7, SP140, S1PR4, IGHJ4, TRGC2, PIK3CG, IGLV3-9, C1QB, DOCK8, ADGRE5, CD68, GFI1, CCL21, IPCEF1, TRBV5-6,
APOBEC3D, CH17-224D4.2, ATP2A3, RASSF5, IGLV3-19, C1QA, CMKLR1, PPM1M, RASGRP1, CXCR2, IGHV3-33, FMNL1, EVI2A, IGKV1-12, ARHGDIB, STK17B, PTAFR, HSH2D, POU2F2, TRBJ1-6, RP11-402J7.2, CH17-60O17.5, LAT2, SLAMF6, TMEM71,
CD96, CD52, ICOS, TOMM20P2, GBP4, SLC15A3, IGHV1-18, ALOX5AP, PTGER4, P2RY8, SYK, IGHV4-61, IGHA1, LAIR1, AOAH, GRK2, IGHV3-41, IGHV1-3, CCL4L2, HNRNPA1P70, CYTH1, RIN3, PARP8, HCK, PATL2,
SH2D2A, LCK, IGLV9-49, PTPN22, NCF1, IGKV1-33, UBA7, GPR132, IGHV3-7, JAKMIP1, DENND2D, LY9, LRRC25, BIN2, SEPTIN6, DOCK2, NCKAP1L, RUNX3, AC013264.1, ABTB1, TRGV8, AGAP2, CXCR1, LILRB2, IGHV3-30
